Set: Disease of capillaries
Species: Homo sapiens
Database: Enrichr library PheWeb 2019
Set type: genes mapped to variants associated with a trait
Resource: http://pheweb.sph.umich.edu/

Genes (16):
- DMD (dystrophin)
- RBFOX3 (RNA binding fox-1 homolog 3)
- PLXDC2 (plexin domain containing 2)
- NTRK3 (neurotrophic receptor tyrosine kinase 3)
- CASK (calcium/calmodulin dependent serine protein kinase)
- LRP2 (LDL receptor related protein 2)
- CDH4 (cadherin 4)
- TMEM74 (transmembrane protein 74)
- NEK10 (NIMA related kinase 10)
- SLC4A7 (solute carrier family 4 member 7)
- ZFP64 (ZFP64 zinc finger protein)
- GAB4 (GRB2 associated binding protein family member 4)
- NFYB (nuclear transcription factor Y subunit beta)
- HCFC2 (host cell factor C2)
- EHBP1 (EH domain binding protein 1)
- CNTNAP3 (contactin associated protein family member 3)
